# Tbx15 (T-box 15)

Organism: Mus musculus
Source: DoRothEA, low-confidence levels D and E
Confidence scale: A (highest, curated) to E (lowest, predicted from motifs or co-expression)

Confidence E, positive mode of regulation (611):
4932415D10Rik Aadacl3 Abcb11 Abcc1 Abhd3 Abi3bp Abr Acacb Acer2 Actl9 Adamts1 Adamts15 Adamts2 Adamts5 Adgrd1 Adgre5 Adtrp Aebp1 Afap1 Afap1l1 Agtr1a Agtr1b AI467606 Akap12 Aldh4a1
Alkal2 Alx4 Ampd1 Angptl1 Ankle1 Ankrd28 Anks3 Anpep Aox1 Ap1b1 Apba3 Apbb1 Apobec1 Apold1 Aqp7 Arhgap10 Arhgap17 Arhgap45 Arhgap6 Arhgef10l Arrdc2 Asxl2 Atl3 Atp10a Atp1a2
Atp2a1 Atp5if1 Atraid Axl Banf2 BC017158 Bcl2l13 Bcl6 Bcr Bdnf Best1 Bicc1 Bicdl2 Bmp2 Borcs8 Brd10 Brd4 C1ql3 C1qtnf1 C1ra C1rb C1s1 C1s2 C3 C6
Cacna1s Cacna2d1 Cacna2d4 Cacnb2 Calml3 Camsap3 Cars1 Castor1 Cblb Ccdc154 Ccdc27 Ccdc73 Ccm2l Cdh18 Cdo1 Cela3a Cela3b Celf2 Cep192 Cep20 Cep85 Cep89 Cfap298 Cfap74 Cfl2
Cgref1 Chchd10 Chd5 Chek2 Chid1 Chrdl1 Chst12 Chst7 Cib3 Cidec Ckmt2 Clec4a1 Clec4g Clip3 Cln3 Cnot10 Cnot8 Cnrip1 Cntfr Col28a1 Comp Comt Cpm Cpz Crnkl1
Ctns Cutc Cyp4a10 Cyp4a30b Cyp4a31 Cyp4a32 Cyth3 Daam2 Daglb Dand5 Dapk3 Dbndd1 Dclre1c Dcn Dctn6 Ddr2 Ddx39a Decr2 Defb30 Dennd5b Depdc5 Dgcr2 Dhrs7b Dio3 Dnmt1
Dnmt3b Dnmt3c Dock8 Dse Dsg1a Dsg1b Dsg1c Dtx4 Dvl2 Ears2 Ebf2 Eddm3b Egfr Eif2ak1 Eipr1 Elfn1 Emc1 Emx2 Entrep2 Epn2 Eps8 Eqtn Eral1 Erc1 Eva1c
Evi2a Exosc10 Eya4 Fabp3 Fastkd5 Fbln2 Fbxo31 Fbxo42 Fgr Fhip2b Fhl5 Fibin Flnc Flt1 Fmod Focad Foxa2 Foxo1 Foxo3 Frmd4a Fscn1 Fstl1 Galnt13 Galnt15 Ggct
Ggt5 Ghr Gja4 Glis2 Glod4 Glul Gpd1 Gpd1l Gpr143 Gpr33 Gprc5a Gpsm3 Greb1 Grin3b Grip2 Grm7 Grpr Gstt2 Gzmm H2-Eb2 H2bc14 Hadha Hadhb Hdac11 Herc2
Hhatl Hif3a Hivep1 Hnrnpc Hoxa3 Hoxc10 Hoxc9 Hp1bp3 Hpcal1 Hps4 Hrc Hrh1 Hs6st3 Hsh2d Hspb7 Iapp Idh3b Idua Ift140 Igf1 Igf2 Ipo7 Iqank1 Irak3 Ism1
Isoc1 Itga5 Itga8 Itgbl1 Jade1 Jagn1 Kank1 Kank2 Kcnj11 Kcnq1 Kcnt2 Kctd13 Kdm1b Kdm4c Kif13a Kif13b Kif17 Kif1b Klhl40 Kpna6 Ksr1 Lag3 Lama2 Lats2 Ldaf1
Ldb2 Ldb3 Ldhc Ldlr Letm1 Lgr5 Lin7a Lmcd1 Lmnb2 Lonrf1 Lox Lpar5 Lpl Lsm2 Lta Luc7l Ly6g6c Lzts1 Man1a Mansc4 Map1lc3b Map3k3 Map7d3 Masp2 Med15
Medag Mfap5 Mgp Mical2 Mical3 Micall2 Mier2 Mill1 Mill2 Misp Mlip Mmp14 Mocs1 Mprip Mri1 Mrtfb Msgn1 Mtcl1 Mthfd2 Mtmr14 Mtmr3 Mtpap Mtss1 Mybpc1 Myh1
Myl1 Myl2 Myl3 Mylk2 Mylpf Myo15a Myocd Myoz1 N4bp2l2 Naa60 Nav2 Ncbp3 Ncor1 Neto1 Neurl4 Nfatc2ip Nfatc4 Nherf2 Nid1 Nipa2 Nipal3 Nmt2 Nnmt Nol7 Nppa
Npw Nrcam Nsd2 Nsun2 Nucb2 Obscn Olah Olfm1 Onecut3 Or10a2 Or10a5 Or10h1 Or10h1b Or10h5 Or2c1 Or52e8 Or52e8b Or7e173 Or7e174 Or7e175 Or7e176 Or7e177 Osbpl10 Osbpl1a Otoa
Otog Otud3 Pax6 Pcsk4 Pdcd6 Pdlim2 Pdss1 Pdzd2 Pex14 Pgap2 Phldb2 Plb1 Plcb4 Pld6 Plk5 Plpp1 Pmp22 Pnp Pnp2 Pnpla2 Podn Poln Pparg Ppil2 Ppp1r1a
Pptc7 Prag1 Prickle2 Prkar1b Prkar2b Prkcsh Prm3 Prr16 Prr36 Prss51 Prtn3 Pten Ptpn11 Ptprg Ptprm Pxdn R3hdm4 Rab11fip4 Rab3d Radil Rai2 Rangrf Rassf2 Rbms3 Rbpms
Rcan3 Rgs12 Rhou Ripor2 Rnase6 Rnf115 Rnf138 Rnf138rt1 Rnf151 Rock2 Rpl32 Rrm1 Rtbdn Ryr1 Sall2 Samd11 Sarm1 Sat2 Scara5 Scimp Scn4a Sdcbp Sec14l5 Selenom Serpinb6a
Serpinb6b Serpinb6c Serpinb6d Serpinb6e Serpinf1 Serpinf2 Serping1 Sestd1 Sez6 Sgsm2 Sh3bp5 Sh3pxd2b Shox2 Sim1 Sinhcaf Sirt3 Six1 Six2 Slc17a2 Slc23a2 Slc25a22 Slc25a33 Slc25a51 Slc2a4 Slc2a5
Slc30a3 Slc35e2 Slc46a1 Slc7a1 Slc7a2 Slitrk4 Smarca4 Smim22 Smim24 Smim3 Smoc1 Smpd1 Snx10 Sorbs1 Sox13 Spata13 Spata21 Spire1 Spock1 Srebf1 Srl Srpx Ssh2 Ston1 Sugp2
Susd3 Svep1 Syt9 Szrd1 Tacc1 Tada3 Taf4b Taok1 Taok2 Tbc1d14 Tceal3 Tceal5 Tceal6 Tceanc Tcf3 Tcf7l2 Tcn2 Tfpi Tgfbr3 Tgfbr3l Thoc5 Thop1 Thtpa Thumpd1 Tiam1
Tinf2 Tjp3 Tldc2 Tm4sf5 Tmc2 Tmc7 Tmem129 Tmem184a Tmem219 Tmem233 Tmem236 Tmem25 Tmem40 Tmem80 Tmod1 Tmprss9 Tmtc1 Tnfrsf13b Tnfrsf17 Tnfrsf19 Tnfrsf8 Tnfrsf9 Tnnc1 Tnnc2 Tnnt1
Tnrc18 Tns2 Topors Tpst2 Trabd2b Trdn Trim34a Trim34b Trim63 Trip10 Trpv2 Ttll3 Tusc3 Twist1 Txnrd2 Ubox5 Umod Upb1 Upf1 Uqcrc2 Use1 Ushbp1 Usp18 Usp53 Utp6
Vamp1 Vars2 Vgll4 Vit Vmac Vpreb1a Vpreb1b Vps13d Wasf1 Wdr35 Wdr37 Wdr81 Wdtc1 Whr1 Wipf1 Wrap53 Wrn Xkr8 Xlr5a Xlr5b Xlr5c Xpnpep2 Zar1l Zbtb8a Zc3h7a
Zcchc4 Zfand5 Zfhx3 Zfp106 Zfp266 Zfp317 Zfp57 Zg16 Zmym2 Zrsr2-ps1 Zscan10
